DEPTOR (Homo sapiens): relations recorded in curated interaction databases

DEPTOR interacts with AGO2 (BioGRID) [PMID 35216969]; AKAP11 (BioGRID) [PMID 35216969]; ANKRD11 (IntAct/BioGRID) [PMID 32296183]; APP (BioGRID) [PMID 21832049]; ARF4 (BioGRID) [PMID 35216969]; ARHGAP4 (BioGRID) [PMID 35216969]; ATXN2 (BioGRID) [PMID 35216969]; AUP1 (BioGRID) [PMID 35216969]; BAG6 (BioGRID) [PMID 35216969]; BTRC (IntAct/BioGRID) [PMID 21516116, 22017875, 22017876, 22017877, 26091241, 33995662]; CCDC110 (IntAct/BioGRID) [PMID 25416956]; CCDC6 (BioGRID) [PMID 35216969]; CHKA (BioGRID) [PMID 22017875]; CNP (BioGRID) [PMID 35216969]; COPG1 (BioGRID) [PMID 35216969]; CSK (BioGRID) [PMID 35216969]; CUL1 (BioGRID) [PMID 22017875]; CUL5 (BioGRID) [PMID 25499913]; DCAF8 (BioGRID) [PMID 35216969]; DDX39A (BioGRID) [PMID 35216969]; EIF2B3 (BioGRID) [PMID 35216969]; EIF3K (BioGRID) [PMID 35216969]; ERAP1 (BioGRID) [PMID 35216969]; ERBB2 (BioGRID) [PMID 33995662]; ERGIC1 (BioGRID) [PMID 35216969].
DEPTOR interacts with ERGIC3 (BioGRID) [PMID 35216969]; FBXO25 (BioGRID) [PMID 23940030]; FBXW11 (BioGRID) [PMID 22017875, 22017876, 22017877, 25332235]; FBXW7 (BioGRID) [PMID 22017876]; HNRNPL (BioGRID) [PMID 28611215]; IMMT (BioGRID) [PMID 35216969]; KEAP1 (BioGRID) [PMID 35216969]; KIF2A (BioGRID) [PMID 35216969]; LAMB3 (BioGRID) [PMID 35216969]; LGALS7 (BioGRID) [PMID 35216969]; LGALS7B (BioGRID) [PMID 35216969]; LNX1 (BioGRID) [PMID 22087225]; LSM6 (BioGRID) [PMID 35216969]; MAGED2 (BioGRID) [PMID 35216969]; MAPK3 (BioGRID) [PMID 35216969]; MAPKAPK5 (BioGRID) [PMID 35216969]; MLST8 (IntAct/BioGRID) [PMID 19446321, 22017875]; MTOR (IntAct/BioGRID) [PMID 19446321, 22017875, 22017877, 33995662, 35216969]; MYCBP2 (BioGRID) [PMID 35216969]; MYO1C (BioGRID) [PMID 35216969]; NDUFB4 (BioGRID) [PMID 35216969]; NRAS (BioGRID) [PMID 30639242]; NUMB (BioGRID) [PMID 35017646]; NXF1 (BioGRID) [PMID 22658674]; OBI1 (BioGRID) [PMID 35216969].
DEPTOR interacts with OPA1 (BioGRID) [PMID 35216969]; OTUB1 (BioGRID) [PMID 29382726]; PIM2 (BioGRID) [PMID 35216969]; PPP2CB (BioGRID) [PMID 35216969]; PRKACA (BioGRID) [PMID 35216969]; PRKAR2A (BioGRID) [PMID 35216969]; PSMB3 (BioGRID) [PMID 35216969]; PSMD13 (BioGRID) [PMID 35216969]; PSME1 (BioGRID) [PMID 35216969]; PSME3 (IntAct/BioGRID) [PMID 21516116]; PTBP2 (BioGRID) [PMID 35831314]; RICTOR (IntAct/BioGRID) [PMID 19446321]; RNF126 (BioGRID) [PMID 35216969]; RPS6KA1 (BioGRID) [PMID 22017876]; RPS6KB1 (BioGRID) [PMID 22017876]; RPTOR (IntAct/BioGRID) [PMID 19446321, 20169205]; SCD (BioGRID) [PMID 35216969]; SMARCB1 (BioGRID) [PMID 35216969]; SQSTM1 (BioGRID) [PMID 35216969]; SYNRG (BioGRID) [PMID 35216969]; TFRC (BioGRID) [PMID 35216969]; TNFAIP3 (BioGRID) [PMID 29940800]; TRAF1 (IntAct/BioGRID) [PMID 25416956]; TRIM16 (BioGRID) [PMID 27693506]; TRIM41 (BioGRID) [PMID 21516116].
DEPTOR interacts with UBE3A (BioGRID) [PMID 35216969]; UBL4A (BioGRID) [PMID 35216969]; UBR5 (BioGRID) [PMID 35216969]; UQCRC1 (BioGRID) [PMID 35216969]; USP7 (BioGRID) [PMID 35216969]; XPO1 (BioGRID) [PMID 26673895]; ZC3HAV1 (BioGRID) [PMID 35216969].